Organism: Rattus norvegicus
Source: Alliance of Genome Resources disease annotations
Evidence codes: IEA electronic annotation

Associated genes (1):
- Ccno (cyclin O): implicated via orthology, IEA based on CCNO (Hsa)

Disease: primary ciliary dyskinesia 29
A primary ciliary dyskinesia that is characterized by autosomal recessive inheritance with oligocilia and early childhood onset of recurrent respiratory infections, and has material basis in homozygous or compound heterozygous mutation in the CCNO gene on chromosome 5p15.
Identifier: DOID:0110600
Synonyms: CCNO-RELATED CONDITION; CILD29; primary ciliary dyskinesia 29, without situs inversus
Parent terms: is a primary ciliary dyskinesia
